Organism: Drosophila melanogaster
Source: Gene Ontology annotations
Aspect: biological process
Evidence codes: IMP mutant phenotype

Genes annotated directly (1):
- Nca (Neurocalcin): involved in, IMP PMID:30865587

GO term: negative regulation of neuronal signal transduction
Any process that stops, prevents or reduces the frequency, rate or extent of neuronal signal transduction.
Identifier: GO:1902848
Synonyms: down regulation of neuronal signal transduction; down-regulation of neuronal signal transduction; downregulation of neuronal signal transduction
Parent terms: is a negative regulation of signal transduction; is a regulation of neuronal signal transduction
Regulates: negatively regulates neuronal signal transduction
